Phenotype: increased blood oxygen capacity
Species: Mus musculus
Database: Mouse Genome Informatics, Mammalian Phenotype annotations of single-gene genotypes
Description: an increase in the maximum amount of oxygen that will combine chemically with a given amount of hemoglobin in a unit volume of blood
Identifier: MP:0011236
Synonyms: increased blood oxygen affinity
Parent terms: is a abnormal blood oxygen capacity

Genes whose perturbation gives this phenotype (2):
- Bpgm (2,3-bisphosphoglycerate mutase): Bpgm<m1Pgrs>/Bpgm<m1Pgrs> PMID:32966787
- Hbb (hemoglobin beta chain complex): Hbb<d4>/Hbb<d4> PMID:3839762; Hbb<d4>/Hbb<+> PMID:3839762
